Organism: Schizosaccharomyces pombe
Source: Gene Ontology annotations
Aspect: molecular function
Evidence codes: IBA biological aspect of ancestor

Genes annotated directly (1):
- til1: enables, IBA

GO term: tRNA(Ile)-lysidine synthase activity
Catalysis of the reaction: ATP + cytidine(34) in tRNA(Ile2) + L-lysine = AMP + diphosphate + H+ + lysidine(34) in tRNA(Ile2). This modification converts both the codon specificity of tRNA(Ile) from AUG to AUA and its amino acid specificity from methionine to isoleucine.
Identifier: GO:0032267
Synonyms: tRNA(Ile)-2-lysyl-cytidine synthase activity; tRNA(Ile)-lysidine synthetase activity
Parent terms: is a ligase activity, forming carbon-nitrogen bonds; is a catalytic activity, acting on a tRNA
